# ZNF202 (zinc finger protein 202)

Organism: Homo sapiens
Source: ChEA3 tissue library, adipose
Content: genes co-expressed with the factor in samples of this tissue

Co-expressed genes (300):
ACTR5, ZNF653, TTC13, MROH8, TCAP, AC012512.1, ENPP7P9, RP11-288G3.3, ABHD17AP4, TMC1, RAG1, RP5-837J1.1, CALM2P2, GLRX3P2, TOX4P1, CTC-329H14.1, SHLD2P2, CGAS, RP11-134E15.2, CATSPERH, RP11-889L3.1, RP11-608O8.2, RSU1P1, OTOGL, TSSK6,
BCS1L, KRT8P15, RP11-490H24.5, MOV10L1, UBE2HP1, NXF3, SNHG33, KCTD6, SP6, RBBP4P1, MUTYH, DNAJB5P1, CTSV, WFDC11, AC004980.7, TMEM216, RP11-411B6.6, EPHA1, RP11-468E2.2, ZNF689, RP11-212P7.1, ESYT3, SPATA31C1, FAM229B, MED23,
RAC1P2, PDZK1IP1, C2orf42, ZNF14, UBE2Q2P16, NLRP12, POLB, GRK4, LSM5, CST7, ZNF77, BSN, R3HCC1L, RWDD2A, ZNF324, SLC9B2, BLOC1S5, FAM86B3P, GCNT2, DUSP28, L3MBTL3, RP11-69H7.2, CLK3, NDC80, DNAAF10,
ZNF551, UIMC1, CDKN2AIP, TINF2, NPIPA7, IP6K1, HES4, SRRD, RINT1, SUPT16HP1, ZNF432, HEMGN, MANSC1, TBC1D20, AMIGO1, ZNF234, DNAJB6, RALGPS1, FKBP9P1, FZD3, SLC35D4, BYSL, PARP11, ANKRD42, UTP14A,
COQ7, TMEM130, VPS37C, CTD-3092A11.1, TAF11, HOXD8, FAM220A, DNAJB12, CHD7, SPDYE6, PLA2G4E, CCN3, MACO1, TRAPPC8, DDI2, PHAF1, TTC4, ZNF391, STAMBP, SNAPC2, CPOX, SIRPB2, GALNT11, DGCR5, ITGA2B,
HSD3BP5, MITD1, NT5C3A, NEU3, FTH1P2, PM20D2, WDR35, BRD7, GPN2, DNM1P46, ACTR8, ZNF226, LAT, ARHGAP18, STXBP3, ARSK, TMC2, ZNF845, UTP3, GTF2H5, TRPC1, VRK2, PAQR5, RP11-111M22.2, FNTB,
INTS5, SYT2, SLC7A4, RFLNB, ZNF28, FTSJ3, MRPL3, GATA2, ZNF585A, TLR4, INTS6L, CRTC3, PACSIN2, ARPC5L, TRAPPC2, DIMT1, CMAS, TRADD, ZNF438, ZNF646, RANBP10, SLC10A3, IHO1, HOXB4, SLC10A5,
UNK, NEDD4L, CCDC93, SOS2, ARHGAP11B, HNRNPLL, SCHIP1, PRKRIP1, AKIP1, ANKRD44, COPS2, MRPL21, GID4, ABHD11, SMIM10L1, PEX14, GLUD2, USP20, FTSJ1, DNAJC18, KMT5A, PALM2AKAP2, TBC1D31, LSM7, CCDC146,
ZNF813, IWS1, STARD5, DPP9, NAA35, GUSBP1, ATP7A, MLH1, MAPK7, SPAG17, ZXDC, H2AC25, NBPF12, CD300A, DOCK5, DEDD, HOXA3, FUBP3, KCTD2, FAM199X, ZNF248, PHF6, BRD8, PCDH19, CUL3,
MRPS31P5, ZNF654, HNRNPL, CDR2, C2orf68, LMBR1, VBP1, PHLPP2, MNAT1, TXNDC16, MIGA2, SUDS3, THYN1, DUSP7, CRYL1, LRRFIP2, CRLF3, DISC1, TLR3, RP11-226E21.4, SLITRK2, PHTF2, PLCL2, AHI1, TERF1,
SIPA1, TTPAL, BAZ1A, LILRB2, SANBR, PCBP3, LIMD1, AOC4P, DPM1, SLC49A4, ING1, HDDC2, DIPK2A, BIVM-ERCC5, CYB561, CIRSR, EXOC2, CEP295, TMEM273, RMND5B, AAAS, SPART, ZNF252P, FAM13B, MEPCE,
CD38, XPO5, CSNK1G3, NHSL1, RFX7, ARPC5, CNDP1, H2BC26, FLVCR1, ZDHHC16, COMMD1, DYM, RIOX2, BTBD19, MMGT1, RAD51D, L3HYPDH, ZNF507, LTBR, TCERG1, TIMM10B, DUSP5, NMRK1, ZNF788P, H3C10
